poly(A)-specific ribonuclease activity
Mus musculus, Gene Ontology annotations

Catalysis of the exonucleolytic cleavage of poly(A) to 5'-AMP.

Identifier: GO:0004535
Synonyms: poly(A)-specific RNase activity
Parent terms: is a 3'-5'-RNA exonuclease activity
Aspect: molecular function
Evidence codes: IBA biological aspect of ancestor; IDA direct assay; IEA electronic annotation; IMP mutant phenotype; ISO sequence orthology; ISS sequence or structural similarity; TAS traceable author statement

Genes annotated directly (13):
- Pan2 (PAN2 poly(A) specific ribonuclease subunit): contributes to, IBA | enables, IDA (part of nuclear-transcribed mRNA poly(A) tail shortening; occurs in cytoplasm) PMID:16284618; IEA; ISS; ISO
- Toe1 (target of EGR1, member 1 (nuclear)): enables, IEA; ISO
- Parn (poly(A)-specific ribonuclease (deadenylation nuclease)): enables, IDA PMID:16284618; IEA; ISS; ISO
- Cnot1 (CCR4-NOT transcription complex, subunit 1): contributes to, IEA; ISO
- Noct (nocturnin): enables, IDA PMID:17400819; IMP PMID:22073225; IEA; IBA
- Cnot6l (CCR4-NOT transcription complex, subunit 6-like): enables, IMP PMID:17452450; TAS; IEA; ISS; 2 more
- Pde12 (phosphodiesterase 12): enables, IEA; ISS; IBA; ISO
- Cnot6 (CCR4-NOT transcription complex, subunit 6): enables, TAS; IEA; ISS; IBA; 1 more
- Pan3 (PAN3 poly(A) specific ribonuclease subunit): contributes to, IEA; ISO
- Cnot7 (CCR4-NOT transcription complex, subunit 7): enables, IDA (part of nuclear-transcribed mRNA poly(A) tail shortening) PMID:18625844; IMP PMID:18625844; IEA; ISS; 2 more
- Pnldc1 (poly(A)-specific ribonuclease (PARN)-like domain containing 1): enables, IDA PMID:27515512; IEA; ISO
- Cnot8 (CCR4-NOT transcription complex, subunit 8): enables, IEA; ISS; IBA; ISO
- Cnot2 (CCR4-NOT transcription complex, subunit 2): contributes to, ISS; IEA; ISO
